Organism: Saccharomyces cerevisiae S288C
Source: Gene Ontology annotations
Aspect: molecular function
Evidence codes: IBA biological aspect of ancestor; IEA electronic annotation; IMP mutant phenotype

Genes annotated directly (1):
- TSR3 (ribosome biogenesis protein TSR3): enables, IMP PMID:27084949; IEA; IBA

GO term: rRNA small subunit aminocarboxypropyltransferase activity
Catalysis of the reaction: N1-methylpseudouridine in small subunit rRNA + S-adenosyl-L-methionine = H+ + N1-methyl-N3-[(3S)-3-amino-3-carboxypropyl]pseudouridine in small subunit rRNA + S-methyl-5'-thioadenosine.
Identifier: GO:0106388
Parent terms: is a transferase activity, transferring alkyl or aryl (other than methyl) groups; is a catalytic activity, acting on a rRNA
